neovascular inflammatory vitreoretinopathy
Danio rerio, Alliance of Genome Resources disease annotations

A retinal and vitreous disease characterized by ocular inflammation, vascular dropout, large spots of hyperpigmentation, neovascularization of the peripheral and posterior retina, vitreous hemorrhage, and retinal detachment that has material basis in heterozygous mutation in the CAPN5 gene on chromosome 11q13.5.

Identifier: DOID:9719
Synonyms: ADNIV; CAPN5-RELATED CONDITION; neovascular inflammatory vitreoretinopathies; neovascular inflammatory vitreoretinopathy, autosomal dominant; proliferative vitreoretinopathies; proliferative vitreoretinopathy
Parent terms: is a retinal disease; is a vitreous disease
Evidence codes: IEA electronic annotation

Associated genes (22):
- capn5b (calpain 5b): implicated via orthology, IEA based on CAPN5 (Hsa)
- hgfa (hepatocyte growth factor a): marker via orthology, IEA based on HGF (Hsa)
- igfbp6a (insulin like growth factor binding protein 6a): marker via orthology, IEA based on IGFBP6 (Hsa)
- apoa4b.3 (apolipoprotein A4 b, tandem duplicate 3): marker via orthology, IEA based on APOA4 (Hsa)
- capn5a (calpain 5a): implicated via orthology, IEA based on CAPN5 (Hsa)
- cat (catalase): marker via orthology, IEA based on CAT (Hsa)
- apoa4b.2 (apolipoprotein A4 b, tandem duplicate 2): marker via orthology, IEA based on APOA4 (Hsa)
- igfbp6b (insulin like growth factor binding protein 6b): marker via orthology, IEA based on IGFBP6 (Hsa)
- tnfa (tumor necrosis factor a (TNF superfamily, member 2)): implicated via orthology, IEA based on LTA (Hsa)
- icam3 (intercellular adhesion molecule 3): marker via orthology, IEA based on ICAM1 (Hsa)
- lta (lymphotoxin alpha (TNF superfamily, member 1)): implicated via orthology, IEA based on LTA (Hsa)
- serpinf1 (serpin peptidase inhibitor, clade F (alpha-2 antiplasmin, pigment epithelium derived factor), member 1): marker via orthology, IEA based on SERPINF1 (Hsa)
- bdnf (brain derived neurotrophic factor): marker via orthology, IEA based on BDNF (Hsa)
- apoa4b.1 (apolipoprotein A4 b, tandem duplicate 1): marker via orthology, IEA based on APOA4 (Hsa)
- il6 (interleukin 6 (interferon, beta 2)): marker via orthology, IEA based on IL6 (Hsa)
- apoa4a (apolipoprotein A4 a): marker via orthology, IEA based on APOA4 (Hsa)
- kng1 (kininogen 1): marker via orthology, IEA based on KNG1 (Hsa)
- fgf2 (fibroblast growth factor 2): marker via orthology, IEA based on FGF2 (Hsa)
- tnfb (tumor necrosis factor b (TNF superfamily, member 2)): implicated via orthology, IEA based on LTA (Hsa)
- hgfb (hepatocyte growth factor b): marker via orthology, IEA based on HGF (Hsa)
- edn1 (endothelin 1): marker via orthology, IEA based on EDN1 (Hsa)
- lrp5 (low density lipoprotein receptor-related protein 5): implicated via orthology, IEA based on LRP5 (Hsa)
